Keratoconus 9
Homo sapiens, Rat Genome Database disease ontology annotations

A degenerative corneal disease with onset during adolescence, characterized by corneal ectasia, thinning, and cone-shaped protrusion that results in reduced vision (OMIM).

Identifier: DOID:9003415
Synonyms: KTCN9
Parent terms: is a keratoconus
Evidence codes: IAGP association of genotype and phenotype

Genes annotated directly (1):
- TUBA3D (tubulin alpha 3d): IAGP from OMIM
